Organism: Homo sapiens
Source: Enrichr library PFOCR Pathways 2023
Set type: genes read from a pathway figure of a published paper
Resource: https://pfocr.wikipathways.org/

Genes (48):
- IFITM3 (interferon induced transmembrane protein 3)
- PML (PML nuclear body scaffold)
- IFI211
- IFI204
- ISG15 (ISG15 ubiquitin like modifier)
- IFIT5 (interferon induced protein with tetratricopeptide repeats 5)
- IFI203-PS
- JAK1 (Janus kinase 1)
- IRF3 (interferon regulatory factor 3)
- BST2 (bone marrow stromal cell antigen 2)
- IFIT3 (interferon induced protein with tetratricopeptide repeats 3)
- IFI209
- IRF9 (interferon regulatory factor 9)
- IFNAR1 (interferon alpha and beta receptor subunit 1)
- IFI208
- IFIT1BL1
- IFI214
- IFNAR2 (interferon alpha and beta receptor subunit 2)
- CGAS (cyclic GMP-AMP synthase)
- STAT2 (signal transducer and activator of transcription 2)
- STAT1 (signal transducer and activator of transcription 1)
- IFI213
- TYK2 (tyrosine kinase 2)
- IFIT2 (interferon induced protein with tetratricopeptide repeats 2)
- IFIT3B
- OAS1A
- IFI207
- TBK1 (TANK binding kinase 1)
- TLR3 (toll like receptor 3)
- IRF7 (interferon regulatory factor 7)
- MX1 (MX dynamin like GTPase 1)
- IFITM1 (interferon induced transmembrane protein 1)
- MYD88 (MYD88 innate immune signal transduction adaptor)
- OAS1G
- IFIT1 (interferon induced protein with tetratricopeptide repeats 1)
- IFI203
- SAMHD1 (SAM and HD domain containing deoxynucleoside triphosphate triphosphohydrolase 1)
- IFI205
- RSAD2 (radical S-adenosyl methionine domain containing 2)
- IFIT1BL2
- IL10RB (interleukin 10 receptor subunit beta)
- IFI206
- MAVS (mitochondrial antiviral signaling protein)
- IFITM2 (interferon induced transmembrane protein 2)
- IFI16 (interferon gamma inducible protein 16)
- MNDAL
- OAS1 (2'-5'-oligoadenylate synthetase 1)
- CH25H (cholesterol 25-hydroxylase)

Gene list: PMC4077717 F1
Study: PMC4077717
